Disease: keratosis pilaris atrophicans
Species: Rattus norvegicus
Database: Alliance of Genome Resources disease annotations
Description: An ichthyosis that is characterized by perifollicular keratosis and inflammation that progresses to atrophy and scarring of the facial skin.
Identifier: DOID:0080751
Synonyms: KPA
Parent terms: is a autosomal recessive disease; is a ichthyosis
Child terms with annotated genes: keratosis follicularis spinulosa decalvans (3)
Evidence codes: IEA electronic annotation

Associated genes (1):
- Lrp1 (LDL receptor related protein 1): implicated via orthology, IEA based on LRP1 (Hsa)

Further genes annotated to more specific terms (3):
Mbtps2, Gnpnat1-ps1, Gnpnat1
